rna polymerase iii transcription
Homo sapiens, Harmonizome dataset Biocarta Pathways

Link: http://cgap.nci.nih.gov/Pathways/BioCarta/h_RNApol3Pathway
Set type: pathway
Association: protein-pathway associations from curated pathways
Measurement: association by literature curation

Genes (8):
BDP1 BRF1 GTF3C1 GTF3C3 GTF3C4 GTF3C5 NR3C1 SSB
